Organism: Homo sapiens
Source: Harmonizome dataset DISEASES Text-mining Gene-Disease Association Evidence Scores 2025
Set type: disease
Association: gene-disease associations from automated text-mining of biomedical literature
Measurement: association by text-mining

Genes (867):
TTR, MAG, MYOM2, NFASC, CNTN1, ABHD12, RNMT, PMP22, CNTNAP1, ALB, PNPLA6, GJB1, GDAP1, NEFL, INS, MPZL1, CKMT1B, CKMT2, CKB, CKM, IL6, CRP, TNF, CD4, NGF,
SH3TC2, GLDN, IL1B, MOG, MUSK, SACS, MBP, CNTNAP2, UCHL1, TRPV1, POLG, DPYSL5, MFN2, ACE, NPPB, SCN9A, SOX10, CD8A, PRTN3, AMPH, GSN, ABHD16A, EGR2, MTMR2, ACE2,
LGI1, IFNG, TAC1, IL10, GPT, PNMA2, ARHGEF10, FCGRT, SCIN, APTX, BIN1, IFNA1, PHYH, PRX, NEFH, SNCA, ABHD6, AKR1B1, SPG11, PNKP, LITAF, SETX, SBF2, B2M, IGHMBP2,
PIK3C2A, SOX1, APCS, IFNA2, BDNF, FIG4, AAAS, APP, CD19, MPO, GAD2, CCL2, IL1A, FXN, IL2, SCN10A, SOD1, TRIM21, GALC, FCGR2B, IGLON5, TRPA1, IFNA16, IFNA4, IFNA14,
IFNA10, IFNA7, IFNA21, IFNA8, IFNA6, IFNA5, IFNA17, IFNA13, IL17A, ZIC4, IFNB1, POMC, KIF5A, ATXN10, IL4, SCN11A, SMN1, CSF3, APOA1, RNASEH1, CXCL8, SDC1, CNTN2, NMNAT2, NTF3,
TNFSF13B, TARDBP, SMN2, PMP2, SBF1, CACNA1A, CD38, KIF1A, APOE, NDRG1, SPG7, TWNK, CTLA4, SPTLC1, CD68, ACHE, TGFB1, SPAST, CXCL10, C9orf72, SLC12A6, DPP10, NRCAM, SLC25A19, DPP6,
C3, ALAS1, PRNP, TUBB3, EPO, BAG3, TLR4, GLA, DNER, RAB3GAP1, CD86, DNAH8, ITIH4, CP, MYH14, SARM1, CST3, LRSAM1, COMT, MPV17, ARSA, GDNF, NCAM1, F2, AARS1,
GFAP, DMD, TRPV4, REN, HLA-DRB1, SSB, GCG, MME, MGLL, APOB, MC3R, MAPT, BSCL2, GAP43, ASGR1, PXDN, PXDNL, SLC52A2, DMXL2, S100B, NOTCH2NLC, ICAM1, REEP1, SORD, IGF1,
CD274, TYMP, MORC2, AKT1, TTN, F3, ATXN2, DNM2, TPO, DPP4, FUS, FCGR3A, HADHA, ATXN7, SURF1, CCL3, VCP, GAN, IAPP, GPT2, POLG2, PEX7, DICER1, SPTLC2, MYOT,
GAPDH, SCN8A, KNG1, PDCD1, ZFYVE26, ADGRG6, COQ8A, FGD4, NFKB1, TRPM8, NF2, CCR5, HMGCR, JUN, AGT, BCHE, ABHD4, MTOR, RCVRN, PDXK, YARS1, AIF1, OPRM1, BCL2, AGO2,
SLC6A3, ATXN3, PTPRC, CD59, ERVW-1, HINT1, NOTCH2NLA, SLC19A3, CASP3, HSPB1, HBA2, PCSK9, HBA1, TG, LRP4, NTRK1, MB, HTT, CEP70, AARS2, FCGR3B, TGM2, RBP4, IL5, CCL5,
CD5, SUCLA2, IL13, TDP1, ATP4A, LMNA, POLR3A, ATP12A, CSF2, IL18, KCNC3, PLA2R1, AGER, PLP1, VWF, AVP, MGAM, HP, AP5S1, PTPN13, MAOB, SI, FOXP3, CYCS, MMP9,
ACTB, POLR3B, SAA2-SAA4, PLA2G6, ANO10, INF2, TPK1, AFP, GBE1, CD80, GARS1, FCGR2A, UQCRC1, SERPINA7, PARK7, PRDM12, PTH, CXCR4, PRKN, AFG3L2, TP53, KARS1, HSPB3, PNPO, LAMA2,
MTHFR, AGRN, PIK3CA, NRG1, SAA4, FN1, PIK3CB, CLU, PRPS1, PIK3CD, PKN3, PIK3CG, ADA2, SCN3A, CD34, TMPRSS2, SMAD9, TTPA, LEP, GLP1R, TNXB, MTR, SPTBN2, FAAH, TKT,
EGF, SAA1, NPY, ENO2, RFC1, SLC52A3, KCNA2, KCNA3, DHH, CYP27A1, CNTF, PRKCG, ANK1, KCNA1, FGF2, CD28, TNFRSF8, DCTN1, APOA2, HSPB2, HSPB8, AIRE, CXCL13, ADIPOQ, FA2H,
CD40, CD52, COA7, VCAM1, ATP13A2, GPRC5D, FGF14, APOH, VPS13C, TLR2, SELE, HSPA4, SAA2, RETREG1, C4A, CCR2, GRM5, ATM, TH, MTM1, TKTL2, HADHB, GDAP1L1, HLA-DQB1, GRM1,
SERPINA1, PRPS1L1, BTK, NGFR, HMBS, SLAMF7, LRRK2, SRY, DDHD1, ITGAM, DDC, IL7, MYD88, NRP1, CCL4, KIF1B, TOR1A, MORC3, PDYN, AIFM1, EGFR, PTGS2, CD27, ADA, PPP2R2B,
PTRHD1, SMCO4, TLR3, LRTOMT, LOC102723407, FURIN, CD276, ITPR1, TKTL1, NEFM, THSD7A, STAT3, SLC5A2, RRM2B, LPCAT4, TLR7, TNFRSF1A, TNFRSF17, WASHC5, SQSTM1, SPTLC3, CYP3A4, ATXN1, PINK1, ABHD3,
CX3CL1, DROSHA, FMR1, NF1, MAF, P2RX4, APOA4, DRP2, NOS3, CXCL9, CXCL12, SIL1, SLC19A2, PLEKHG5, GBA2, GJC2, SCN4A, P2RX3, IFIH1, ADAM22, DARS2, TBP, TNFRSF25, BACE1, CRH,
ALS2, ERBB2, CD40LG, RO60, PPARG, PRL, INSR, MAPK3, GJB2, MMEL1, ALAD, MYC, HLA-DQA1, COQ7, HSD17B4, VAC14, DDHD2, CD22, CD209, TFRC, SIRT1, DYNC1H1, NMNAT1, PRKACG, VIP,
TNNT2, PRKACB, GPX7, CANX, PRF1, GPX6, MAOA, EDN3, CR2, MADD, CD55, KCNQ2, GPX3, NAPEPLD, GPX5, DAGLA, VRK1, PRKACA, GPX8, GPX2, APOC3, RYR1, ERV3-1, DAG1, IL15,
SDHAF1, VPS13A, PSEN1, C1S, PIGA, OTC, NGLY1, CAPN3, PECAM1, DGUOK, IL2RA, CTSB, DYSF, LRCH2, HSP90AB1, SYNJ1, PPIG, IL33, MMADHC, CXCR3, ATF3, OPA3, PLEKHG4, UGCG, CYP7B1,
ADAMTS13, SLC25A46, PTEN, ERVFRD-1, CREB1, CRBN, ELAVL4, JAK2, SERPINE1, FCGR1A, DCAF17, C4B, TLR9, MFN1, NLRP3, C19orf12, PLG, DAGLB, CLDN5, POU3F1, HARS1, HCRT, GRIN2B, CSF1, RAB7A,
PTRH2, NPC1, DHTKD1, GAL, NUDT2, HSP90AA1, NTF4, TMEM11, HACL1, EDN1, FIP1L1, CACNA1H, LAMP1, PPARGC1A, SCN1A, SLC2A4, FCRL5, XDH, SYNE1, DPYSL2, SST, KCNA4, DNAJB2, PDSS1, PLAT,
GZMB, LDLR, NTRK2, CAMP, C5, EDNRB, HMOX1, SCO2, LYST, TNFRSF13C, CNBP, MSN, PIK3C3, TRIM2, CX3CR1, SPP1, TUBB2A, BTBD9, CASP1, PTPRN, CTNNB1, CLDN19, GOLPH3, BCR, MMP2,
GSR, TACR1, SLC2A1, ELOVL4, ABCA1, SOX8, DNAJC13, A2M, FOS, VPS35, MAL, IL22, KCNJ10, SDHA, TRIM8, ATL1, THBD, WFS1, IBA57, VAPB, CACNA1B, FAH, CDR2L, PIEZO2, TGM6,
PIWIL4, TNNI3, MAP2, ABHD12B, CNR1, SPTBN4, CD163, IFNAR1, LAMP2, ABHD13, RHOA, NPPA, DNM1L, MITF, NAXE, SOX2, PIWIL1, CD79A, CTSL, CEL, KCNK4, SUCLG1, FBL, TIMM8A, GNB4,
TMPRSS5, FLNC, TNFRSF13B, HGF, ICOS, TFAM, ETFDH, PPARA, HLA-B, KLHL11, CD1D, NCS1, FGF8, HIF1A, PF4, ATP1A3, FOLR1, FASLG, FGF7, ACO2, SCN2A, CEACAM5, SLC30A10, SLC30A8, NPC2,
ATP7A, AR, IRS1, VPS16, PCDH7, CHCHD2, PAX3, NCDN, DNAJC6, HMGB1, CTSS, PLK1, L1CAM, FAS, TUBB2B, SNRNP70, ANK3, SELL, PLA1A, ITGAX, PTGDS, PDGFRB, ATP7B, ITM2B, CEP72,
DOK7, LPA, SCARB2, OCA2, CLCN1, SLC5A7, RBM8A, PDSS2, PRND, ATXN3L, BICD2, INA, ARHGAP26, SPG21, CD44, CCL11, EEA1, BCL6, CHAT, MTPAP, MATR3, SNX14, MYH7, NAGLU, HSPA5,
BRAF, BAX, SYP, SIGMAR1, ARSG, PSEN2, NOP56, TNFRSF9, PNPLA8, HLA-A, SDHD, NIPA1, SNAP25, FGF9, NES, UBA1, NELL1, ABCD1, PIKFYVE, FGF4, SRC, ABHD2, PDGFRA, AXL, GRIN2A,
STAT1, NR3C2, TNFRSF11B, TRIM33, HAO1, CTRL, FGF17, MYRF, MMUT, GHRL, ARTN, ABHD11, DAB1, F7, FGF5, UNC13A, DHODH, CHCHD4, PEX11B, TREM2, ANO5, MT1E, PSD3, NFE2L2, PLPBP,
TXN, TIMP1, KCNH6, FGF3, PHGDH, VDAC1, YIPF2, COX10, BTD, EXOSC10, GPR174, SHH, FGF10, COX20, F9, TNFSF11, MCM3AP, OPA1, TEKT3, CXCL1, COQ6, VPS13D, AVIL, SUMF1, GSK3B,
SLC12A5, GAS6, PON1, FGF16, SELP, NTN1, PAFAH2, FBXO7, RBFOX3, NOS1, CACNA1E, PPOX, OCLN, CXCL11, PSPH, LDB3, CD1B, MSTN, FGF22, NR3C1, KCNQ4, KIF21A, GLS2, FGFR3, S100A9,
FGF6, LPL, FLVCR1, KIT, MBL2, FGF20, TRPV3, MAPK8, CCL7, CYBB, SLC25A15, IKZF3, PDCD1LG2, RNF216, CS, FGF18, USH1C

Gene set: Polyneuropathy
